Gene list: 18974375-TableS4
Species: Homo sapiens
Database: Enrichr library GeneSigDB
Study: PMID:18974375
Set type: gene signatures transcribed from tables of published papers
Resource: https://pubmed.ncbi.nlm.nih.gov/22110038/

Genes (41):
- SULT2A1 (sulfotransferase family 2A member 1)
- LILRA3 (leukocyte immunoglobulin like receptor A3)
- AL162417.2
- WSB1 (WD repeat and SOCS box containing 1)
- BCAP29 (B cell receptor associated protein 29)
- SEZ6L (seizure related 6 homolog like)
- C1QL1 (complement C1q like 1)
- TCL6 (T cell leukemia/lymphoma 6)
- NDUFAF7 (NADH:ubiquinone oxidoreductase complex assembly factor 7)
- EXOC7 (exocyst complex component 7)
- HOXA11 (homeobox A11)
- MMP7 (matrix metallopeptidase 7)
- TRMT1 (tRNA methyltransferase 1)
- MGAT3 (beta-1,4-mannosyl-glycoprotein 4-beta-N-acetylglucosaminyltransferase)
- TRAT1 (T cell receptor associated transmembrane adaptor 1)
- LILRA5 (leukocyte immunoglobulin like receptor A5)
- ASB4 (ankyrin repeat and SOCS box containing 4)
- SCNN1A (sodium channel epithelial 1 subunit alpha)
- KRT19 (keratin 19)
- AGR2 (anterior gradient 2, protein disulphide isomerase family member)
- PTGER4P3 (prostaglandin E receptor 4 pseudogene 3)
- PDGFB (platelet derived growth factor subunit B)
- ACSM1 (acyl-CoA synthetase medium chain family member 1)
- FN3K (fructosamine 3 kinase)
- SERPINB13 (serpin family B member 13)
- CDC42BPA (CDC42 binding protein kinase alpha)
- MXD1 (MAX dimerization protein 1)
- WNT1 (Wnt family member 1)
- TCF21 (transcription factor 21)
- ST8SIA2 (ST8 alpha-N-acetyl-neuraminide alpha-2,8-sialyltransferase 2)
- SH2D1A (SH2 domain containing 1A)
- AC092653.5
- SIGLEC6 (sialic acid binding Ig like lectin 6)
- FCAR (Fc alpha receptor)
- MUC5B (mucin 5B, oligomeric mucus/gel-forming)
- MYCL (MYCL proto-oncogene, bHLH transcription factor)
- TACSTD2 (tumor associated calcium signal transducer 2)
- PDYN (prodynorphin)
- KRT7 (keratin 7)
- CYP1A2 (cytochrome P450 family 1 subfamily A member 2)
- RNASE1 (ribonuclease A family member 1, pancreatic)
